Organism: Homo sapiens
Source: Enrichr library Rummagene transcription factors
Set type: gene sets mined from supplementary tables of open-access papers
Resource: https://rummagene.com/

Genes (36):
RPL17, ARMCX2, SFMBT1, ZBTB18, KIF15, WNT7B, IFITM3, DMAC2L, IFITM2, SORCS3, HOOK1, TATDN2, APOD, RPL27A, HSPB8, SLC8A1, SLC17A7, PHF13, SNX33, PCDHGA6, PNMA8A, SYT6, ST3GAL6, FGFRL1, DNAI1,
MAN2C1, ZCCHC10, NDP, FZD10, UVSSA, NR4A3, NPRL3, CFAP210, COL20A1, TULP4, PLOD2

Gene set: PMC10290283-biol-2022-0622-sm3.pdf-78-PURA PURA
Study: PMC10290283
